Pseudomonas sp. ADP: curated Gene Ontology annotations
Source: UniProt-GOA
Evidence codes: EXP inferred from experiment; IDA direct assay

atrazine catabolic process (biological process, GO:0019381)
- atzF (Allophanate hydrolase): involved in, IDA PMID:15901697
- atzE (1-carboxybiuret hydrolase subunit AtzE): involved in, IDA PMID:11544232

allophanate hydrolase activity (molecular function, GO:0004039)
- atzF: enables, IDA PMID:15901697

atrazine chlorohydrolase activity (molecular function, GO:0018788)
- atzA (Atrazine chlorohydrolase): enables, EXP PMID:8759853; enables, EXP PMID:22768133

biuret amidohydrolase activity (molecular function, GO:0018750)
- atzE: enables, IDA PMID:11544232

cyanuric acid amidohydrolase activity (molecular function, GO:0018753)
- atzD (Cyanuric acid amidohydrolase): enables, EXP PMID:11544232; enables, EXP PMID:12788776
